# BIPOLAR I DISORDER

Organism: Homo sapiens
Source: Enrichr library GWAS Catalog 2025
Set type: genes mapped to variants associated with a trait
Resource: https://www.ebi.ac.uk/gwas

Genes (80):
MOCS3, BORCS8, IMMP2L, BORCS8-MEF2B, PARP10, LPAR2, NDUFA13, MYRF, ST13, RPS6KA2, SUGP1, FADS2, NR2C2AP, ADHFE1, TM6SF2, GMIP, ANK3, SRMS, OPLAH, ANKHD1, CACNA1C, FUS, DNAJB7, EXOSC4, TRANK1,
CDC25C, FAM53C, DPM1, PFDN1, HBEGF, ANKS1B, SLC25A17, ST8SIA2, SYNE1, VXN, NCAN, HAPLN4, KCNG1, FEN1, GRINA, PLEC, TFAP2D, BCKDK, EEF1A2, XPNPEP3, GATAD2A, SPATC1, SLC4A9, SP8, VKORC1,
PTK6, ADCY2, TSSK6, KAT8, RFXANK, RRS1, ANKHD1-EIF4EBP3, GRIN2A, MAU2, GPAA1, CADM2, YJEFN3, MRTFA, KDM3B, CILP2, TENM4, PRSS8, PBX4, MCHR1, FADS1, TFAP2B, RBX1, REEP2, PPDPF, TMEM179,
ATP13A1, TMEM258, FADS3, PRSS36, KCNQ2
